# PMC10164164-41598 2023 34435 MOESM2 ESM.xlsx-FSK CIC KO Cp To CTL-gene Id CIC

Organism: Homo sapiens
Source: Enrichr library Rummagene transcription factors
Set type: gene sets mined from supplementary tables of open-access papers
Resource: https://rummagene.com/

Genes (84):
MISP, MEIS3P2, ACHE, KRT17, LEP, DNM1, NFATC2, NPPB, WNT11, P4HA1, EPCAM, FARP1, MUC3A, TGFB3, ANGPTL2, EMILIN2, FAXDC2, PLEKHH2, S100A16, IGFBP2, FBXO44, TRAF5, ARHGAP35, NLGN2, S100A10,
CCBE1, GLDN, GPRC5A, THEM5, MUC3B, KCNC4, CAVIN1, MRC2, PAQR8, CLIP4, FBXO17, BATF3, MEIS3, ARHGEF25, SAT2, GRHL3, HSD3B1, SLC45A4, SLC1A1, RGS3, SCNN1A, MICA, RTKN, CRABP1, LHFPL2,
ITGAM, PRR9, IP6K3, SMTNL2, TBX2, GABBR1, ADGRB2, RGS10, ABCC6, LRP5, TNFRSF11A, PDLIM1, MDGA1, ATP8B2, MEIS3P1, CACNG4, TMEM8B, ST3GAL5, ARL8A, MICB, RHPN2P1, KANK4, SMO, SLC9A2, FABP7,
RAVER2, PDGFRL, SELENOM, ADAMTS13, RHPN2, MARVELD3, NRARP, HSD3B2, TP63

Study: PMC10164164
